microRNA set: negative regulation of ERBB signaling pathway (GO:1901185)
Species: Homo sapiens
Database: miEAA, GO Annotations indirect mature

microRNAs (28):
hsa-miR-1199-3p hsa-miR-124-3p hsa-miR-1252-5p hsa-miR-16-5p hsa-miR-192-5p hsa-miR-194-5p hsa-miR-200b-3p hsa-miR-215-5p hsa-miR-26b-5p hsa-miR-3156-3p hsa-miR-375-3p hsa-miR-3919 hsa-miR-3925-5p hsa-miR-3978 hsa-miR-4301 hsa-miR-4476 hsa-miR-4484 hsa-miR-4533 hsa-miR-4666a-5p hsa-miR-4773 hsa-miR-494-3p hsa-miR-576-5p hsa-miR-599 hsa-miR-607 hsa-miR-642a-5p
hsa-miR-651-3p hsa-miR-6740-3p hsa-miR-6876-5p
